# hsa-miR-938

Organism: Homo sapiens
Source: Harmonizome dataset TargetScan Predicted Conserved microRNA Targets
Set type: microRNA
Association: target gene-microRNA associations predicted using conserved miRNA seed sequences
Measurement: association by computational motif search

microRNA 938. microRNAs (miRNAs) are short (20-24 nt) non-coding RNAs that are involved in post-transcriptional regulation of gene expression in multicellular organisms by affecting both the stability and translation of mRNAs. miRNAs are transcribed by RNA polymerase II as part of capped and polyadenylated primary transcripts (pri-miRNAs) that can be either protein-coding or non-coding. The primary transcript is cleaved by the Drosha ribonuclease III enzyme to produce an approximately 70-nt stem-loop precursor miRNA (pre-miRNA), which is further cleaved by the cytoplasmic Dicer ribonuclease to generate the mature miRNA and antisense miRNA star (miRNA*) products. The mature miRNA is incorporated into a RNA-induced silencing complex (RISC), which recognizes target mRNAs through imperfect base pairing with the miRNA and most commonly results in translational inhibition or destabilization of the target mRNA. The RefSeq represents the predicted microRNA stem-loop. [provided by RefSeq, Sep 2009] (NCBI Entrez Gene Database, 100126327)

Genes (207):
IRF8, TOMM20, FBXO32, HERPUD2, CREB5, CPT2, ADM, FAM219B, EPAS1, MAP2K4, ZC3H6, BCL2L11, PNKD, SHTN1, PRDM8, CRYAB, KPNA4, STAMBP, WDCP, GPCPD1, ELAPOR1, CEMIP2, KCNJ2, PRTG, WTAP,
SPRED2, CACNA1D, SACS, NR1D2, STARD4, VTI1A, EFNA1, YWHAZ, BZW1, CAPN5, VPS13C, TCF7L2, FRMD3, PNISR, ARAP2, FAM180B, ARPIN-AP3S2, SLC6A1, CREBRF, AP3S2, NPTN, MIMS2, SSH2, DGKI, KLHL13,
HOMER2, RCHY1, MAP3K1, GPRIN2, DENND6A, RHOU, NALF1, CALM3, CBX6, LHFPL2, PTCHD1, PDP1, NFATC2IP, TAT, NCS1, HMGCS1, RICTOR, DLST, DUSP22, LPIN1, NUMA1, EP400, LRATD2, MPZL1, IL17D,
ATP2C1, NUP98, BCLAF3, TTC17, DYNLL2, NR2C2, H3-3B, RBFOX3, GORAB, STX6, USP34, NCBP3, GGACT, SAMD5, TMEM100, FAM76A, CDKAL1, FNDC5, MLLT6, GNB1, HMGN5, DENND2C, H2AX, TNRC6C, NAA50,
ZBTB46, UBE2W, ZNRF3, KLF12, VEZT, MRPS25, SESTD1, KMT2D, TMEM170B, LIMA1, UBXN2B, RB1CC1, SOCS7, CSNK1D, SFMBT2, KALRN, ARID4A, SLC11A1, TRIM2, DPP10, AHCYL1, DUSP16, KCNJ5-AS1, USP31, AIF1L,
CDK13, ARAP3, GABRA1, PRRC2B, SUN2, ZNRF1, ILDR2, ST8SIA2, RIMS4, HAPLN1, SLC22A23, TAL1, DEDD2, AMIGO3, BUB3, SCD, SNRK, RAP2A, KCNK10, RBM33, NOS1, CACNA1I, FAM53C, JOSD1, ENC1,
MGLL, ATP2B3, RNF183, COL4A4, TMEM26, SCN2B, CHD7, E2F3, MBNL1, SPPL3, NWD2, DENND1B, DLX3, USP6, KDM7A, SLC7A14, TSTD2, SEMA4G, ELAVL3, GNRHR, FAM222A, ANKRD44, SLC24A2, RNF125, WDTC1,
GPC6, PLCG1, SPTY2D1, ANK3, TAMALIN, PHF21A, ANKRD12, PARVA, KAT6B, TBL1X, KIF21B, BCAT2, GPAT4, PRDM1, TLN2, EPHA5, SS18L1, ZNF148, LHFPL4, ZC3H12B, PLCXD3, CCNT2, STAT5B, PIGK, SV2B,
HNRNPA3, PHF14, TUB, VANGL2, SLC31A1, ANKRD52, SUSD6

Link: http://www.targetscan.org/cgi-bin/targetscan/vert_70/targetscan.cgi?mirg=hsa-miR-938
